GO term: branching morphogenesis of an epithelial tube
Species: Homo sapiens
Database: Gene Ontology annotations
Description: The process in which the anatomical structures of branches in an epithelial tube are generated and organized. A tube is a long hollow cylinder.
Identifier: GO:0048754
Parent terms: is a tube morphogenesis; is a morphogenesis of a branching epithelium; part of epithelial tube morphogenesis
Child terms with annotated genes: branching involved in blood vessel morphogenesis (16); branching involved in ureteric bud morphogenesis (24); epithelial tube branching involved in lung morphogenesis (8); branching involved in mammary gland duct morphogenesis (1); branching involved in lymph vessel morphogenesis (1)
Aspect: biological process
Evidence codes: IDA direct assay; IEA electronic annotation; IMP mutant phenotype; ISS sequence or structural similarity

Genes annotated directly (12):
- FGF10 (fibroblast growth factor 10): involved in, IDA PMID:17959718
- MKS1 (MKS transition zone complex subunit 1): involved in, IEA
- PAK1 (p21 (RAC1) activated kinase 1): involved in, IMP PMID:20457839
- GLI2 (GLI family zinc finger 2): involved in, ISS
- MET (MET proto-oncogene, receptor tyrosine kinase): involved in, IMP (happens during metanephros development) PMID:16153003
- NKX3-1 (NK3 homeobox 1): involved in, ISS
- RASIP1 (Ras interacting protein 1): involved in, ISS; IEA
- CASR (calcium sensing receptor): involved in, IEA
- PKD1 (polycystin 1, transient receptor potential channel interacting): involved in, IDA PMID:12482949; IEA
- PKHD1 (PKHD1 ciliary IPT domain containing fibrocystin/polyductin): acts upstream of positive effect, ISS | involved in, ISS
- SLIT2 (slit guidance ligand 2): involved in, IDA PMID:18345009; IMP PMID:19005219
- SHH (sonic hedgehog signaling molecule): involved in, ISS

Further genes annotated to more specific terms (46):
BMP2 BMP4 CELSR1 CITED1 COL4A1 CTSH CTSZ DLL4 EDNRA ENG EPHA2 FGF1 FGF2 FGFR2 FOXD1 GDF2 GDNF HOXA11 HOXD11 HS3ST3A1 HS3ST3B1 KDR LHX1 MIR15B MIR16-1
MYC NKX2-1 NOTCH4 NPNT NRARP NRP1 PAX2 PAX8 PKD2 SALL1 SEMA3E SFRP2 SIX1 SOX9 TBX2 TCF21 TGFBR2 TIE1 TMEM59L VEGFA WT1
